# SCLC21H

Organism: Homo sapiens
Source: Harmonizome dataset CCLE Cell Line Gene Expression Profiles
Set type: cell line
Association: gene-cell line associations by differential expression of gene across cell lines
Measurement: gene expression by microarray

disease: carcinoma, small cell (Cell Line Ontology, CLO_0008972)

High expression (785):
ZIC5, ANGPTL7, ANKRD34C, CNGB3, SYN3, ZNF483, TCEAL7, DUSP26, DUSP8, UNC5A, PTAR1, DOC2A, BAALC-AS2, STMN4, BRD2, KIF5C, TBC1D24, MRAP2, PCNP, STRIP1, PCDHA9, NMNAT2, SRPK1, GGACT, RAPGEF6,
CCNI, LARP1B, KMT2C, GRPEL2, MARK4, THAP9, LOC100507194, TMEM151B, NHLH1, SCGB1D1, RAB3C, DNAJC18, EML6, MAST1, TCP10L, UBN2, SCAPER, TNFRSF18, KIF5A, SLC6A15, DCTN4, LOC100506548, KLHL24, ZNF451, PARP6,
METAP1, DTNA, CNTNAP2, PRELID3A, NELFA, MRNIP, TRMT11, MTMR4, TMOD2, CDKAL1, DCUN1D2, TUBB2B, AKAP14, GNG3, SCN8A, SRSF12, ELAVL2, TLCD3B, SRCIN1, PNISR, HS3ST5, SNRNP48, CAMLG, KIF1A, CPLX1,
MNS1, SNORA64, ATP6V1G2, CRYBG3, RUFY3, INSM1, RPS6KL1, ANKRD17, PHF3, STXBP1, UNC13A, TNKS, PHF21A, EIF4A2, RSRC2, SIX3, PLA2G3, PDP2, PPIP5K1, TTBK1, MTURN, DISP2, ATF2, EFHC1, HNRNPA3,
ZDHHC23, NIPSNAP1, C3orf70, CDH24, MICU3, NEUROD1, MAPK8, HSF2, AKAP8L, PLPP7, ILF3, CEP85, RAB33B, RNPS1, MYEF2, TRAP1, SDHAF4, CCDC33, ZIC2, NDRG4, MTA1, PANK4, MKRN1, FANCL, TIAM1,
PPAT, CCNB1IP1, ADGRV1, EPHA8, ZNF385C, HMGCLL1, TUBGCP4, GNMT, FBXO21, KIF3A, TTLL10, WDR17, SLC25A25, LHX8, ZNF74, DHX15, TNPO2, GTPBP1, ANKRD13B, BARHL1, KLHL28, PWAR5, MIR7-3HG, LPIN1, EFCAB7,
ARHGAP5, GRM2, IGSF9B, ABHD18, FUT9, MAP6, LINC00545, THSD7B, LOC284578, AGAP1, LUC7L3, STX1A, DRD2, ARHGEF4, RUNDC3A, SALL2, NAALADL1, CCDC93, XPO5, KLC4, TXNDC16, PPIG, NAA25, ZBTB11, KLHL8,
NECAB2, MSL1, KCNK17, PAX4, PACRG, PLEKHM3, MTX3, CASC3, PAK5, LOC283588, NAPB, FIMP1, ZHX1, NLN, CDC5L, SCAMP1, CDK5R1, MTCL3, ESYT3, NINL, KCNJ4, GSE1, SLC7A1, SLC8A2, CSNK1E,
PPEF2, BICRAL, SPATA17, EPB41L4A-AS1, GSK3B, PRORSD1P, CHGB, COPS2, CELF1, SUN1, MFSD8, GRIA2, PPP1R17, ACSL6, GPR26, SLC17A6, CRTAM, PCDHB4, CROCC, DICER1-AS1, BRSK2, CACNB3, UBXN7, ZNF280D, FSD1,
TUBB3, FAM161A, NEUROD2, KDM1A, HECW2, MYT1, NPHP4, ZNF785, ADD2, CKB, UBR3, LOC340357, SLC24A2, CLDN5, RUNDC3B, KCNH7, PRRC2B, HMGCS1, FUT1, PGAM2, FAM167A-AS1, AZIN1, SNX31, KATNB1, VN1R1,
SNORA25, TESMIN, FANCE, MAPT, RPL22, CHD5, GKAP1, SMAD4, SCARB2, NCOA6, GNAO1, LIFR, ELAVL1, NEUROD6, GPR153, PHF1, KLKB1, BPIFC, HNRNPU, HMGCR, MALAT1, DCTN2, SNAP91, OR51E1, SNRNP200,
PAXBP1, CAMK2B, SLC12A1, DSCAM, FOXG1, KLC1, C14orf93, MIAT, SULT4A1, PREPL, EPS15L1, AKT3, PGAP1, PUSL1, KMT2A, LOC100128288, CKM, LONRF1, AHI1, DPH5, LOC100129617, SRRM2, NTNG2, SERBP1, RAB3A,
HRH3, TMEM97, EZH1, ULK1, JUND, DCX, PIAS1, TMCC2, KCNK7, PKIB, NOA1, ARPP19, TLK1, SLC25A27, LOC283731, DGKZ, KCTD7, LRRTM2, GNG8, FSTL4, PAQR3, SNHG10, GLS2, SYTL4, RNF8,
WAC, NRXN1, ARMCX4, TSLIG3B, STH, SCAI, FLJ39080, WDR48, RTN3, ATXN7L3B, KNOP1, MAP2, C12orf76, SMTNL2, PPP2R5B, DISC1, XKR6, FAM184A, CBLN1, CCDC110, RAB6B, GPR12, RTN4R, ACACA, NHLH2,
SENP7, LONRF2, RCOR2, DMRT1, CLK1, COX6B2, BBS7, RASGEF1C, NDUFA5, CCDC88C, RALGDS, TMEM190, SNCB, PJA1, PPP1CC, TTLL7, FOXJ3, BSDC1, PRPH, FAM218A, PFKM, SEC24B, CLYBL, ZNF577, ZNF566,
CWC27, SNX30, TERF2IP, SIAH1, RBFOX3, TPPP, RIMS4, CPLX2, GABRB2, GDPD1, NRXN2, GFOD2, LDB3, BOD1, MSH6, TTC9B, RCAN3, SHC2, AGTPBP1, BRD3, KCND2, EPB41, GRM4, VWDE, LOC283887,
HTR3A, CELF4, FARSB, GOLGA8A, JPH4, OPALIN, DYNC1LI2, RPRD1A, NONO, SUMO4, AK3, TRO, TRIM52, MAP3K9, RNF44, PUM1, R3HDM2, TMEM74, CDK20, GRK4, TMEM178A, KLHDC2, DCAF7, CAND1, NSG1,
CIPC, CHRNB4, EIF1, MINAR1, USP33, AGAP3, ANKS1A, PKP4, ZNF749, ZNF516, MGC2889, BDP1, CSNK1G3, CCDC112, CAMSAP1, SUGP2, AGPAT4-IT1, RNF138, DMXL2, ZNF423, KSR2, JMY, CCSER1, KLHL25, DCAF16,
MYL6B, MYC, CEP68, IGSF21, LUC7L, FRMD3, TUT4, EEF2, TMEM121B, SNTG2, PSD2, CAMKV, CFAP61, SKIC3, KLHL41, PRKG2, ELAVL3, ANKDD1A, GMNC, LNPK, BAZ2B, NETO1, NANP, LARP1, SH2D3C,
SEPTIN3, PPFIA2, WRNIP1, PDE2A, RIC3, CNNM3, CCDC150, TMEM161B, MEAF6, YPEL2, SYNGR3, FBLL1, FAN1, RGS11, VPS37D, RIPPLY2, HSP90AB1, ZNF721, MOAP1, CCNT2, REEP2, TYRO3, SLC9B2, INHBE, LINC00589,
ATOH7, RNPC3, NKX2-1, CPNE3, FAM149A, ELOA, TRPC1, BLTP1, GNB1, ABCB7, USP9Y, YWHAH, GDAP1L1, PLAAT1, CHRM4, SOCS7, FAM13C, NACAD, NRSN1, YLPM1, ZNF32-AS3, IRF2BP2, ECPAS, PIDD1, ZBTB8B,
NEUROD4, DCTN6, TSPAN7, NKAIN3, SYNPR, CALM1, HECA, TUBE1, KCTD16, ONECUT2, CELF5, PPA1, VWA5B2, PDE9A, ELAPOR2, CEP44, ELF2, SETD7, LETMD1, C7orf33, ECSIT, PCDH8, AGPAT4, KLF16, SNHG1,
ALPL, GREB1, ADAM22, C6orf136, CLVS2, KCNT2, LRRC20, ATP1A3, COQ8A, RBBP4, PODXL2, KLHL2, WDR86, DCC, MADD, RIMBP2, SLC26A10P, HEPACAM2, MLXIPL, SCAMP5, AMN1, MTPAP, EPC2, CA10, CNTN1,
LOC730101, SEC14L5, PANK3, TET3, AANAT, PRPF39, GPRIN1, PPP4R3A, PKD1, FOXK2, CEP152, SNAPC3, CDC37L1, CDT1, SYNGR4, ZBTB33, MTMR3, ADNP2, FAM43B, ZNF692, FAM216A, MAN2A2, ASRGL1, XRCC5, CYYR1,
METTL14, SYT11, CCDC148, NAA30, ZNF581, NPW, PNN, APOBEC2, PLA2G12A, CAMKK2, DPY19L1P1, BTF3L4, ZDHHC22, PWWP2A, ZSCAN9, APBA1, RSF1, CIRSR, MAML3, UNC79, RGS7BP, BSN, RAB28, RADIL, DPYSL5,
PMFBP1, FAM219B, UBE4B, UTY, REEP1, CASKIN1, KCNS2, LOC100129917, CMSS1, HMGXB4, FAM131B, TCERG1, SEZ6, KIAA2013, FLJ38717, ENAH, FBXO11, ZNF345, CIRBP, TSHR, ADGRB3, RFX3, PSG11, SETD6, RABL6,
TUBA4B, TGFB3, PHOSPHO2, HOXD3, DDX3Y, SOWAHA, CREBRF, CEP112, PAK3, ADCYAP1R1, TAS2R4, C2orf69, POU4F2, LRRC7, SLC4A8, ZBTB5, PTPRS, TUBA1A, MBD2, DENND11, CRMP1, ZBTB46, NEIL2, INPP5J, UQCC6,
WHRN, PPY2P, CFAP298, RAB4A, RPL30, EHMT2, ASNS, RRAGD, GPR137C, STMN2, ZXDC, ACTR3B, LOC100507353, ZNF775, HDGFL3, POPDC1-AS1, ADGRL1, MATCAP1, UQCC2, EMILIN3, TTC7B, NGB, LNX2, SLC9A5, HCN3,
RHOXF1, TBXT, EPB41L3, ACYP1, MTHFD2, PRRC1, MAP7D2, ODAD4, ARC, GNAT3, RGS16, FDFT1, ZNF280C, HOXA10, CDKL2, WDFY3-AS2, FAM131A, FBXO16, SBK1, TBC1D32, CIB2, ACAP3, DDX59, AP3B2, FSD1L,
ARHGDIG, EEIG2, SIRAL2, KLHL17, SP1, RALGPS1, CPE, KIF6, CEP131, HLF, CADPS, DOCK3, ZNF568, BCLAF1, SEMA6D, MGA, PRP4K, PAN2, COX8C, SPIN1, UBE2O, MYT1L, RAP1GAP, CFAP276, SEZ6L,
RFX7, ISLR2, NT5M, LINC00052, PCDHAC2, CACNA1B, SLC7A14, ELOVL5, PHF2, RBPJ, HSD11B2, TFCP2L1, LOC100272217, KCNH6, COPG2, FBXO31, GPR88, SCGB1D2, CCDC78, AFDN-DT, SRRM1, DNAJC12, SIX2, SOX12, BOLA3-DT,
TRIM46, WDR33, STX2, STON2, LMO1, MDC1, SEPTIN8, TBC1D22B, LARS1, ANKRD18A

Low expression (763):
EMC6, TMEM179B, ZDHHC16, PITPNA, CTBP1-DT, HPS6, MED11, RBIS, ALG8, EMG1, CYREN, JMJD4, PHF23, VMP1, EDN3, SFT2D2, TOR1A, POLR3H, STIMATE, CHCHD1, LAMTOR2, COL27A1, CLPTM1L, MRPL15, ATP1B4,
DERL2, DNAJC8, COPS7A, FERRY3, DDA1, GNPTG, B4GALT7, SUFU, SNF8, ETHE1, WWP1, CTDSP1, CCL17, LAMTOR1, M6PR, TM2D2, CLP1, COL6A5, REEP4, RFT1, RAB5C, MYF5, PIGC, INPP5K, CTNS,
MGAT2, SLC61A1, SUMF1, TRIP10, COX7A1, TMEM138, RAP2B, EXOSC1, CHMP6, UBTD1, MRPL51, ASIP, CXCL5, ITFG2, ARHGAP1, KIN, EMC3, MED31, NME6, RAD51B, FADD, DIP2C-AS1, AP4S1, HLA-J, GPR108,
POFUT2, ITGAE, DDX28, NAGPA, NDUFAF8, CRYGC, MCFD2, SGCG, TGM4, WDR82, PSORS1C1, TMEM256, IFNAR1, CYB561A3, SLC10A3, MRPS16, ASMTL, SMIM7, CABP2, SPIN4, RPP38, C14orf119, SCO1, BPNT2, CACUL1,
CHRNA10, ZBP1, ZDHHC5, HLA-B, COMMD3, SIRAL1, TXNDC17, METTL6, THUMPD3, DPT, RFXANK, ADIPOR2, MTMR14, FAM114A2, ZDHHC3, CYB5D2, SMCR8, MBTPS2, SPCS1, HADHB, DPH3, ZNF557, MSRB1, ZNF300P1, TMEM115,
NANOS2, MRPS28, FAM9C, ANKRD40CL, HLA-C, TRDV3, ARPC4, PCDH1, TM7SF3, NUP88, ATP8B3, HGD, DUSP11, LOC100130548, ERLIN2, MAGT1, DYNLL1, C5AR1, GEMIN7, NSUN2, VPS18, SLC38A7, WNT8B, COPS5, PHETA1,
USP20, FASTK, WASHC5, ACAA1, RPP25L, KIAA0825, RRAS, LILRB2, PLCZ1, ARMC5, WBP1L, CHTF8, MTG1, USB1, PLEKHN1, PRKAG1, ZSWIM8, LLPH, GYS1, SPRYD4, SLC49A3, TIGD5, HIF1AN, PSMA5, VAMP7,
IARS2, BAAT, SPSB2, CHPF2, CMTM6, TOR1AIP2, ADCK5, CCDC51, PDCD6, ARF4, RRS1, VPS53, IDE, PIGQ, TIMM10, KCNG2, TLDC2, ARPC5, ZNF394, NUDT22, NDOR1, GATA5, CST9L, RREB1, TIGAR,
ELL, ANKRD16, EPHB4, DNAJC30, POU2AF1, DHRS7B, POP4, PIK3C2G, L3MBTL2, CIB1, SERTAD1, COX20, HCCS, DOLK, MTG2, SCTR, SLC9A8, TCTN3, UTP14C, TEX264, ERGIC2, PLEKHF1, ALDH3A1, POP5, FAM107A,
NOP2, CYB561D2, ZNF200, OLIG2, WDR77, ELP5, TAOK3, DPP9, MAPK7, ILK, TBC1D22A, SLC38A10, SMIM12, MZB1, DYNLL2, RUNX1, NBN, STAG1, SHC1, SDHAF2, HEMK1, HOXB3, ZNF18, METTL1, LINC02909,
CASS4, PBXIP1, CTSA, CLCA2, PSMD9, GMPPB, KRT3, CLDN6, TPP1, SLC1A7, DRG2, KLF8, TMED9, SLC35B1, NPC2, ADAT3, TSR3, WAPL, MYL12A, NAGA, PEX2, CCT5, BIN3, TIMP1, PGBD2,
TIGD6, KIFC3, NECAP2, ARPC2, TNRC18, C11ORF48, FEZ2, STK17A, LRP10, MAGOHB, TTLL9, TOM1L2, HLA-F, MANF, PYROXD1, NDST2, TUSC2, SP7, BCCIP, MRM2, LOC653160, MIR22HG, ATPSCKMT, AP4E1, COMMD4,
RPS6KB2, BCL2L12, ALG1, POLD4, WDR44, TPCN2, POLE4, MS4A3, LGALS2, SPAG8, ARSA, NANOS3, VNN1, PRSS3P2, VCPIP1, MIS12, NYX, TMEM203, ZMPSTE24, PSME3, ZBTB45, GPAA1, RNFT1, VCL, FAF1,
DNAJB8-AS1, PMM2, MRPS35, EXOC7, HPS5, GTF2E1, TK1, CSF1, CDK5, GLA, C6orf120, NRBF2, ETV6, RAB5A, NXT2, GPR25, GOLT1B, OPA3, EIF4G2, DMRTA1, CREB3, GDF10, HOMER3, JAGN1, NEAT1,
POU5F2, SERINC5, ACADVL, SNX8, CHMP4B, RAB22A, ECD, LINC00477, NCOA5, LINC00113, OXSM, REST, LTB, KCNQ1DN, KRT222, OTUD6B, DAD1, FASTKD3, WDR1, RSU1, SULT1E1, CASP7, AKNAD1, TMEM51-AS1, ERI1,
ELOC, COA4, ECHS1, ADRA1D, DGKQ, SOX17, APOOL, TRIM56, C3orf38, UBL4A, SAP30BP, SEC23IP, NUDT5, C1QTNF2, DNAJB6, ZNF556, NR1I3, LPP-AS2, ACAP1, PFN1, SPIC, SCUBE1, PTRH1, CIAO3, ZNHIT2,
MYOM3, POLR3C, SACK1C, IGLON5, NEMP2, HEXIM1, CCNYL1, DNAH1, FLJ23867, TMBIM4, TEAD2, PSMD6, RHOG, CLIC1, SURF1, PPP1R9B, RMDN1, ORMDL2, ELF1, CCDC85B, SLC38A12, CD99, GIT2, CASC2, APEX2,
SH3BGRL, MRPL40, LOC100506558, TMX2, LOC286114, FGFR1OP2, GPAM, TP53TG5, METTL23, LILRA2, GYPA, HIP1R, CLDN8, PARP3, CDCA3, SHQ1, CLN5, MMP14, TEKTL1, AP5S1, ZFP36L1, ST20-AS1, TIMMDC1, GPR15LG, ERVW-1,
BLVRB, RPN2, PKDREJ, SRM, PARL, F2RL2, GOSR2, OXLD1, ABCB8, EBNA1BP2, PLA2R1, ADA, RNF139, TSKS, MRPS12, RDH10, ICAM3, SCAP, CRELD2, SCGB1C1, ANXA11, MIR3682, RNF167, FAM209A, OTX2,
SPACA3, ERVK13-1, TMEM217, ASL, ALDOB, TEX11, KIAA0319L, MPV17L2, PCLAF, ATP7A, RER1, UNC50, ARHGAP18, GMPPA, CYBC1, GALE, ARMH3, CHMP4A, VPS11, SLC35A4, SWI5, FAM111A, SLC20A2, MTMR12, MFSD1,
RRAGC, UROS, ACP2, FSHB, VSTM1, LOC100652824, SHCBP1, ZDHHC6, GNG7, ARHGAP30, NOTCH1, RAP2C, RNF170, CCDC141, MRPL52, AMELY, FCRLB, SELENOH, RABL3, RRP8, CORIN, RNF121, MYCN, CHMP2B, GABRA2,
GNG5, SLC35F5, MESD, MRPL16, PLEK, OR2L13, CYP2A13, OSGIN2, LOC100130815, PRDX3, C22orf23, SERPINB3, PPP1R3A, S100A12, YTHDF3, EDEM1, GLRX2, LOC151174, OXA1L, ARPC1B, EOGT, NFATC2, CSF2RA, IPMK, REC8,
INTS5, RMND5B, DMBX1, TMUB2, DECR1, IL24, MIR205HG, SELENOS, SPMIP5, SUSD6, RBM45, PKHD1L1, IGF2BP1, CTR9, PIGO, NPFF, TMEM147, UBXN8, TSPAN10, DNAJC13, EP300, KRT10, ST8SIA1, MCAT, RASL11A,
WDFY4, GBE1, EHD1, SLC2A4, TP53I3, TMEM63A, ALG10, MAP3K11, KCNA10, TRPC4, HAO1, IP6K1, EXOC3, SPRED1, ATXN1L, ALOX15B, DRP2, HMGA1P4, SERPINB4, DAOA, PP14571, BORCS8, IGFLR1, MRPL36, LYLDT1,
LAMA2, RNPEPL1, ATG5, FAM204A, FABP4, SOX21, RAG1, VPS13B, DBNL, ARL8B, MYL12B, RNF181, ARFRP1, CSKMT, TNFRSF1A, TEX36, BLOC1S3, PLIN3, SNAP23, TREX1, ZNFX1, ZBTB32, MAP2K4, SNX11, HOXC8,
ACTA1, AGFG2, GBF1, LTBR, ARHGEF18, GLB1, COQ10B, NCOA3, MLC1, PIP4K2A, C10orf62, GCG, ALG5, MRM3, C11orf24, MRPL43, CENPS, HROB, PCDHGA9, IL16, CH25H, BLOC1S4, SLC35F6, TRAPPC5, C10orf90,
CDC123, TMEM43, SOD3, SIPA1L3, SOX18, GLP2R, CD9, APCDD1L, ARG1, MED21, KLHL18, DCTN3, NDUFA11, CLPTM1, P2RX6, FOXC2, LOC100507507, RECQL, CNN2, OSTF1, CCL28, SCN2B, ADGRF1, FAM149B1, B9D2,
GOLM2, GALNT10, NXNL2, EEF1AKMT2, MICB, NAIF1, ATRIP, SLC35C1, LCAT, DYRK4, LSM3, TXNDC11, RNF126P1, ELOVL1, TRAPPC4, SLC45A4, TYR, STX4, FTSJ1, LLGL1, CDK2AP2, PRPF18, NR1H2, GGT5, SARDH,
MSN, SCO2, CTAG2, ABHD15, MAPRE1, PCYT1A, JKAMP, CLN3, IQSEC2, SERTAD3, KIF1C, LOC90784, SEMA3E, ZNF524, SS18L2, PLEKHG7, DNAH12, C11orf68, POFUT4, FBH1, CD164, GNA12, SLC35G3, POFUT1, ITM2C,
FGFBP2, TM9SF1, CCDC159, GALNT2, IGHD, PGGHG, RELA, LOC401134, HLX, RAB2A, TRNT1, MBLAC1, BRMS1, PLAAT2, DNAJB12, ARHGEF1, RILPL2, GRN, ADH1C, LOC100507616, TMEM127, CAPS, USP5, SRRD, GTF2F2,
PLA2G15, OSBPL11, CDC25B, EDEM2, MARCHF2, SHKBP1, SRA1, THAP7, HLA-E, ZNF747, TOB2, RBKS, MYH8
